pomiferin
Homo sapiens, DSigDB

Evidence: ChEMBL activity

Targets (5):
- MAPT (microtubule associated protein tau): Potency 3548.1 nM; Potency 25118.9 nM
- CYP2C19 (cytochrome P450 family 2 subfamily C member 19): AC50 1995.26 nM; Potency 1995.3 nM
- CYP2C9 (cytochrome P450 family 2 subfamily C member 9): AC50 3162.28 nM; Potency 3162.3 nM
- ALOX15 (arachidonate 15-lipoxygenase): Potency 3981.1 nM
- KDM4A (lysine demethylase 4A): Potency 22387.2 nM
